Gene list: MP_DECREASED_CD4_POSITIVE_ALPHA_BETA_T_CELL_NUMBER
Species: Mus musculus
Database: MSigDB 2026.2.Mm, Mammalian Phenotype Ontology
Description: reduced number of the subset of T lymphocytes that carry the CD4 marker, recognize intravesicular peptides bound to MHC class-II molecules, and turn on antibody production
Exact source: MP:0008075

Members (224):
Gt(ROSA)26Sor, Myd88, Rnf8, Cyld, Trp53bp1, Zranb1, Ap1g1, Elmo1, Acp2, Cd4, Ifngr1, Ppp3cb, Tmem127, Cd3d, Grap2, Msi2, Hax1, Themis, Ebi3, Spns2, Arpc1b, Nfkbia, 9430015G10Rik, Gpr83, Lair1,
Nkg7, Ccr6, Tcf7, Nr3c1, Parp1, Rel, Chi3l1, Sgsm1, Esr1, Mtor, Tcf12, Cd69, Dgkz, Mavs, Cfap119, Aldh2, Cd74, Fas, Cd84, Ikbkb, Ighm, Tmem126a, Sema4d, Nfkb2, Il25,
Ccr7, Gpr15, Cd27, Shcbp1, Nup98, Itgb7, Stat6, Cd28, Ruvbl2, Il36g, Stk4, Cadm1, Xrcc5, Inpp5d, Rasgrp1, Arid5a, Il13, Dock2, H2-Ab1, Gimap5, Kdelr1, Msn, Sharpin, Nfe2l2, Fbxo7,
Abcg5, Nup210, Prkcq, Cd83, Dock8, Prdm11, Cd5, Tmc8, AA467197, Pax1, Pla2g10, Asah1, Il17c, Lbr, Rag1, Irf5, Itgb2, Sit1, H2-Aa, Itfg2, Itgal, Ets1, Pik3cd, Sik3, Bmf,
Rag2, Dck, Il27, Snrnp40, Prkch, Paxx, Bach2, Pik3cg, Itgam, Rorc, Sgpl1, Dll1, Nbn, Runx1, Mgl2, Ptpn2, Dicer1, Cd44, Card11, Hnrnpll, Rasa3, Rhoh, Nfkb1, Prkdc, Lrrc8a,
Marchf6, Il2rb, Mmp19, Foxp3, Zap70, Ptpn6, Coro1a, H2-DMa, Ccr1, Klhl6, Nek8, Cyrib, Foxn1, Cd38, Zbtb1, Nrbp1, Siglech, Nfatc2ip, Sp3, Lepr, Rpl22, Slfn2, Lyg1, Casp8, Duoxa2,
Sox8, Spi1, Il5ra, Itpkb, Ciita, Lig4, Il4ra, Atm, Cd3e, Ikzf1, Ltbr, Ebf1, Il17a, Arhgap45, Gmds, Nub1, Slc1a5, Abcg8, Dclre1c, Ptprc, Zfp335, Tmc6, Tbx21, Ccr2, Prr7,
Pnp, Mir155, Il21r, Psmb10, Bcl3, Traf3ip3, Zbtb7b, Ccl5, Ncr1, Rac2, Batf, Nkx2-3, Tarm1, Bcl11a, Tgfb1, Cd274, Lck, Tespa1, Vav1, Sh2d1a, Sytl1, Arhgef6, Nckap1l, Lep, Tap2,
Asxl1, Itk, Tnfsf15, Ctsl, Il7r, Lcp2, Lmbr1l, Pbx1, Il21, Gm5148, Rfx5, Gper1, Elk4, Diaph1, Jak3, Bcl6, Rassf2, Il2, Tox, Cd247, Icos, Lat, Itgad, Krtap8-1
